Organism: Homo sapiens
Source: ChEA3 tissue library, colon
Content: genes co-expressed with the factor in samples of this tissue

Co-expressed genes (300):
GPR19, HOXC4, FUNDC1, SKA2, RPAP3, PSMD12, SSB, CDK5R1, ASPHD1, BFSP1, HAT1, DNAJC8, RPL23, CELSR3, CCDC138, PSD2, CFAP45, DUSP14, RPP30, BRIX1, DHCR7, GNPDA1, HSF2, HOXC10, DCUN1D5,
MGME1, PSMB7, JADE3, DNAJA1, CDK7, CFAP53, RSL24D1, RHEBL1, AK6, SNRPB2, HNRNPC, ZNF92, RAE1, ACTL6B, ALOXE3, ZSCAN21, CERS1, CCDC121, RSL1D1, PJA1, NMB, FNDC11, RPL23AP7, SPATA31H1, EIF3B,
CSTF3, MRPL22, YWHAG, CASKIN1, RPF2, HSPA4, TEX30, TMEM81, ARL13B, FANCB, RIIAD1, CCDC33, KYAT1, PSMA3, KLK6, RPL27A, UBE2V2, FUT5, H2AZ1, RPL37, POLR1D, ULBP3, PRR36, FAM216A, TOMM34,
RPS13, H2AC25, LRIF1, LCA5, ZNF34, DBR1, CITED1, ZNF473, WBP4, IRX2-DT, CCDC59, MEX3B, AURKA, TMEM38A, PSMC2, ZNF138, TIPIN, RP11-113K21.3, DLX2, SYT8, CBX3, NPM1, CCT4, TFB2M, FBLL1,
BTF3, GUCY2D, PRX, RDM1, RCC1, GARIN5B, CSPG5, G3BP1, TTC41P, MRPL33, IRX2, POLR3F, SKP1, RPS5, PIP5K1A, POMP, CENPN, VBP1, RP11-174O3.1, RPS7, ATP6V1B1, PCDHAC1, ERCC6L, LEMD1, TNFRSF10D,
PRPS1, PDCD5, STMN1, EIF3H, USP17L7, KLHL15, RIBC1, SPTY2D1, ZNF77, HOXC5, RTN4R, ALLC, MAPRE1, NSUN2, TTC32, RP11-432B6.3, YWHAQP7, SNRPE, KATNA1, OBI1, RINT1, MND1, GPR75, IRX5, MSH4,
FNDC7, KRTDAP, ZNF485, PCNA, NUDC, AC109829.1, ATAD2, PSMC3IP, CTD-3138B18.4, MPP3, CEP20, SFTA2, ENOPH1, CFAP96, CRABP2, RP11-287D1.3, ASB10, APC2, MYT1, HIPK4, PFDN4, ATP5MF-PTCD1, KPTN, PCDHA8, NOL11,
NUFIP1, ADGRB2, IRX3, RP11-959F10.6, NUDCD1, SEPTIN3, WBP11, HOXC8, UBE2SP2, IFITM10, METAP2, ZNF143, RAD51AP1, SPAG6, CENPQ, ACTL6A, ARL6IP1, AC093616.4, SPACDR, IGFBP6, DCPH1, ANKRD13B, RELL2, ZSCAN12P1, TXNL4B,
CDC45, RP11-849F2.7, RNF32, MED27, GTF2B, GPR156, CFAP161, TWF1P1, BCCIP, RP11-29H23.5, RP11-723O4.3, SLC6A3, BTG3, EZH2, POLG2, YWHAQ, SLC6A13, SPATA22, SKA3, NUP58, GNAT1, ACTR6, IFNWP2, EVPLL, CFAP20,
RFPL3S, CDKN2A, MTFR2, CTNNAL1, NACA, EIF3F, CTD-2008P7.6, ATP1A3, TEKT3, LHX3, POLR2C, TMEM237, RP11-2C24.5, DSCC1, RHEB, RPL26L1, FXR1, ZBTB11, FAM241B, CEP72, SLC25A20P1, CTB-164L20.1, AC090286.2, RAD54L, EEF1E1,
CHRNA4, DCT, PPAT, SPMAP1, RANBP6, PCDHA13, ADAM5, KANSL2, CENPH, INTS13, CCDC62, EIF4H, NSDHL, LRRC61, EIF2S1, AC107982.4, JPH3, GPR152, CCNP, SMARCA5, E2F6, SLC2A1, RHOT1P3, DNAJC2, POC5,
KRT8P12, CCNB1IP1P1, NDC80, TTC1, NONO, SEZ6, COPS2, SF3A3, STIP1, VHLL, CBARP, CHCHD6, SSX2IP, SLC22A10, MEX3C, C20orf173, FAM47B, WNT7B, CATSPERD, PSMA4, COXFA4, RP11-342M1.6, CPNE9, CLCN1, C19orf33

Transcription factor: HOXC6 (homeobox C6)
